Organism: Homo sapiens
Source: Gene Ontology annotations
Aspect: biological process
Evidence codes: IBA biological aspect of ancestor; IEA electronic annotation; IMP mutant phenotype; ISS sequence or structural similarity

Genes annotated directly (7):
- LCTL (lactase like): involved in, IEA
- PITX3 (paired like homeodomain 3): involved in, ISS
- PROX1 (prospero homeobox 1): involved in, IEA
- SHROOM2 (shroom family member 2): involved in, ISS
- SKI (SKI proto-oncogene): involved in, ISS
- SOX11 (SRY-box transcription factor 11): involved in, ISS; IEA
- TDRD7 (tudor domain containing 7): involved in, IMP PMID:21436445; IBA; IEA

Further genes annotated to more specific terms (7):
EPHA2, ABI2, EFNA5, HIPK1, PROX2, HIPK2, ATF4

GO term: lens morphogenesis in camera-type eye
The process in which the anatomical structures of the lens are generated and organized. The lens is a transparent structure in the eye through which light is focused onto the retina. An example of this process is found in Mus musculus.
Identifier: GO:0002089
Synonyms: lens morphogenesis; lens morphogenesis in camera-style eye
Parent terms: is a anatomical structure morphogenesis; part of lens development in camera-type eye; part of camera-type eye morphogenesis
Child terms with annotated genes: lens induction in camera-type eye (2); lens fiber cell morphogenesis (6)
